Organism: Homo sapiens
Source: Probes & Drugs

Targets (9):
- TSHR (thyroid stimulating hormone receptor): biochemical pActivity 5.1
- ALOX15 (arachidonate 15-lipoxygenase): biochemical pActivity 4.4
- GRM7 (glutamate metabotropic receptor 7): allosteric modulator; biochemical pActivity 6.65; cellular pActivity 7.0
- MTOR (mechanistic target of rapamycin kinase): cellular pActivity 4.8
- RORC (RAR related orphan receptor C): biochemical pActivity 4.8
- CYP3A4 (cytochrome P450 family 3 subfamily A member 4): biochemical pActivity 5.3
- SKA: biochemical pActivity 5.45
- FFP: biochemical pActivity 5.05
- LEF: biochemical pActivity 5.0

Compound: AMN082
